Organism: Homo sapiens
Source: Enrichr library IDG Drug Targets 2022
Set type: protein targets of a drug or compound
Resource: https://drugcentral.org/

Genes (17):
- NR1H4 (nuclear receptor subfamily 1 group H member 4)
- CNR1 (cannabinoid receptor 1)
- CACNA1F (calcium voltage-gated channel subunit alpha1 F)
- CACNA1S (calcium voltage-gated channel subunit alpha1 S)
- NR1I2 (nuclear receptor subfamily 1 group I member 2)
- ADORA1 (adenosine A1 receptor)
- SLC28A1 (solute carrier family 28 member 1)
- CACNA1D (calcium voltage-gated channel subunit alpha1 D)
- CYP3A4 (cytochrome P450 family 3 subfamily A member 4)
- CACNG1 (calcium voltage-gated channel auxiliary subunit gamma 1)
- CYP2C19 (cytochrome P450 family 2 subfamily C member 19)
- CACNA1C (calcium voltage-gated channel subunit alpha1 C)
- CACNA1H (calcium voltage-gated channel subunit alpha1 H)
- ADORA2A (adenosine A2a receptor)
- CYP2C9 (cytochrome P450 family 2 subfamily C member 9)
- NR3C2 (nuclear receptor subfamily 3 group C member 2)
- ADORA3 (adenosine A3 receptor)

Gene list: Nimodipine
